# TG(22:2(13Z,16Z)/20:4(5Z,8Z,11Z,14Z)/22:4(7Z,10Z,13Z,16Z))

Organism: Homo sapiens
Source: Harmonizome dataset HMDB Metabolites of Enzymes
Set type: metabolite
Association: protein-metabolite associations by manual literature curation
Measurement: association by literature curation

Genes (34):
APOA5, APOB, PNLIP, CETP, PLB1, PNPLA3, MOGAT2, DGAT1, PNPLA4, CPT1B, APOC3, LIPC, CD36, LPL, MOGAT1, LIPF, LIPG, P4HB, MTTP, LIPE, CPT1A, CPT2, APOA1, MGLL, APOE,
LIPA, APOA4, PNLIPRP1, MOGAT3, PNLIPRP2, CES1, CEL, DGAT2, SLC27A1

Link: http://www.hmdb.ca/metabolites/HMDB54532
